# oxidoreductase activity, acting on the aldehyde or oxo group of donors, NAD or NADP as acceptor

Organism: Xenopus laevis
Source: Gene Ontology annotations
Aspect: molecular function
Evidence codes: IEA electronic annotation

Catalysis of an oxidation-reduction (redox) reaction in which an aldehyde or ketone (oxo) group acts as a hydrogen or electron donor and reduces NAD or NADP.

Genes annotated directly: enables, IEA (11):
- gapdh.S (glyceraldehyde-3-phosphate dehydrogenase S homeolog)
- aldh4a1.L (aldehyde dehydrogenase 4 family member A1 L homeolog)
- aldh3b1.L (aldehyde dehydrogenase 3 family member B1 L homeolog)
- aldh16a1.S (aldehyde dehydrogenase 16 family member A1 S homeolog)
- aldh3b2.L (aldehyde dehydrogenase 3 family member B2 L homeolog)
- gapdh.L (glyceraldehyde-3-phosphate dehydrogenase L homeolog)
- far1.L (fatty acyl-CoA reductase 1 L homeolog)
- aldh3a2.S (aldehyde dehydrogenase 3 family member A2 S homeolog)
- aldh16a1.L (aldehyde dehydrogenase 16 family member A1 L homeolog)
- far1.S (fatty acyl-CoA reductase 1 S homeolog)
- aldh3a2.L (aldehyde dehydrogenase 3 family member A2 L homeolog)

Further genes annotated to more specific terms (14):
aldh7a1.S aldh1a3.L aldh6a1.L aldh1a1.S aldh5a1.S aldh6a1.S aldh1a2.L aldh2.L aldh1a3.S aldh1b1.L aldh18a1.L aldh9a1.S aldh5a1.L aldh7a1.L

Identifier: GO:0016620
Parent terms: is a oxidoreductase activity, acting on the aldehyde or oxo group of donors
Child terms with annotated genes: aldehyde dehydrogenase [NAD(P)+] activity (14); glutamate-5-semialdehyde dehydrogenase (NADP+) activity (1); methylmalonate-semialdehyde dehydrogenase (acylating, NAD+) activity (2); succinate-semialdehyde dehydrogenase [NAD(P)+] activity (2); glyceraldehyde-3-phosphate dehydrogenase (phosphorylating, [NAD(P)+] ) activity (2); alcohol-forming very long-chain fatty acyl-CoA reductase (NADP+) activity (2); alcohol-forming long-chain fatty acyl-CoA reductase (NADP+) activity (2)
